Glc3Man9GlcNAc2 oligosaccharide glucosidase activity (GO:0004573)
Mus musculus, miEAA, GO Annotations indirect mature

microRNAs (1):
- mmu-miR-124-3p
